Prominent styloid process of ulna
Homo sapiens, Human Phenotype Ontology gene annotations

Identifier: HP:0004981
Parent terms: is a Abnormal ulnar styloid process morphology

Genes with this phenotype in their diseases (1):
- BGN (biglycan): X-linked spondyloepimetaphyseal dysplasia (OMIM:300106)
